Organism: Homo sapiens
Source: Harmonizome dataset Pathway Commons Protein-Protein Interactions
Set type: interacting protein
Association: protein-protein associations from low-throughput or high-throughput protein-protein interaction data
Measurement: association by data aggregation

Genes (16):
- UBC (ubiquitin C)
- PDE6D (phosphodiesterase 6D)
- NHERF4 (NHERF family PDZ scaffold protein 4)
- RAB11A (RAB11A, member RAS oncogene family)
- GNAS (GNAS complex locus)
- GNAQ (G protein subunit alpha q)
- GHRL (ghrelin and obestatin prepropeptide)
- PDZK1 (PDZ domain containing 1)
- LNX1 (ligand of numb-protein X 1)
- RAB5A (RAB5A, member RAS oncogene family)
- PRKCA (protein kinase C alpha)
- TBXA2R (thromboxane A2 receptor)
- PRKACA (protein kinase cAMP-activated catalytic subunit alpha)
- CANX (calnexin)
- GNA11 (G protein subunit alpha 11)
- ADCY10 (adenylate cyclase 10)

Gene set: PTGIR
prostaglandin I2 (prostacyclin) receptor (IP). The protein encoded by this gene is a member of the G-protein coupled receptor family 1 and has been shown to be a receptor for prostacyclin. Prostacyclin, the major product of cyclooxygenase in macrovascular endothelium, elicits a potent vasodilation and inhibition of platelet aggregation through binding to this receptor. [provided by RefSeq, Jul 2008] (NCBI Entrez Gene Database, 5739)
Link: http://www.ncbi.nlm.nih.gov/gene/5739
